Organism: Gallus gallus
Source: Gene Ontology annotations
Aspect: biological process
Evidence codes: IBA biological aspect of ancestor; IEA electronic annotation

Genes annotated directly (1):
- TOR1AIP2 (torsin 1A interacting protein 2): involved in, IEA

Genes annotated directly: involved in, IBA (4):
- LMNA (lamin A/C)
- LMNAL (lamin A/C like)
- LMNB1 (lamin B1)
- LMNB2 (lamin B2)

Further genes annotated to more specific terms (1):
- NUP155 (nucleoporin 155)

GO term: protein localization to nuclear envelope
A process in which a protein is transported to, or maintained at, a location within a nuclear envelope.
Identifier: GO:0090435
Synonyms: protein localization in nuclear envelope
Parent terms: is a protein localization to nucleus
Child terms with annotated genes: protein localization to nuclear inner membrane (1)
